Disease: Mycobacterium avium-intracellulare Infection
Species: Homo sapiens
Database: DisGeNET, all sources
UMLS: C0026916
Class: Disease or Syndrome

Score below 0.1, mostly text-mined (58):
HSPD1, TNF, IFNG, SLC11A1, NTM, STS, CAMP, CASP1, TNFSF8, CD70, CFTR, CCR5, FCN2, GATA2, HLA-B, HSPE1, ICAM1, IFNA1, IFNA13, IFNB1, IL1B, IL2, IL9, IL12RB1, TNFRSF9,
IL17A, CXCL10, RPSA, CXCL9, MT1JP, NR4A2, NMT1, MAPK1, PSMD7, STAT1, STAT4, TLR2, TNFSF4, TP63, TNFSF9, ARHGEF2, IL32, AIM2, RABEPK, LANCL1, EBNA1BP2, IL37, PYCARD, IL23A, NCAPG2,
RGMA, MLIP, NLRP3, IL31RA, ARMH1, MIR346, AK6, H3P28
